Organism: Homo sapiens
Source: MSigDB 2026.2.Hs, GO biological process

Members (166):
ACACB, ACMSD, ACO1, ACTN3, ADPGK, AFMID, ALDH1L1, ALDH1L2, ALDOA, ALDOB, ALDOC, ALPL, APP, ARL2, ARNT, ASPDH, BPGM, CBFA2T3, CD38, DERA, EIF6, ENO1, ENO2, ENO3, ENO4,
EP300, FBP1, FLCN, FMO2, FOXK1, FOXK2, G6PD, GAPDH, GAPDHS, GCK, GCKR, GIT1, GOT1, GOT2, GPD1L, GPD2, GPI, H6PD, HAAO, HDAC4, HIF1A, HK1, HK2, HK3, HKDC1,
HNF1A, IDH1, IDH2, IDO1, IDO2, IFNG, IGF1, INS, INSR, JMJD8, KMO, KYNU, LDHA, LDHB, MACROH2A1, MDH1, MDH1B, MDH2, ME1, ME2, MLST8, MLXIPL, MTOR, NADK, NADK2,
NADSYN1, NAMPT, NAPRT, NAXD, NAXE, NCOR1, NMNAT1, NMNAT2, NMNAT3, NMRK1, NMRK2, NNMT, NNT, NOCT, NOX1, NUDT12, NUDT17, NUPR1, OGT, P2RX7, PARP10, PARP14, PARP16, PARP9, PC,
PDXK, PDXP, PFKFB1, PFKFB2, PFKFB3, PFKFB4, PFKL, PFKM, PFKP, PGAM1, PGAM2, PGAM4, PGD, PGK1, PGK2, PGLS, PGM1, PKLR, PKM, PLPBP, PNP, PNPO, PPARA, PPP2CA, PRKAA1,
PRKAA2, PRKACA, PRKAG1, PRKAG2, PRKAG3, PRPS2, PRXL2C, PSAT1, PSEN1, QPRT, RBKS, RPE, RPEL1, RPIA, RPTOR, SARM1, SHPK, SIRT6, SLC22A13, SLC25A11, SLC25A12, SLC25A13, SLC25A18, SLC25A22, SLC25A51,
SLC2A6, SLC4A4, SLC5A8, SRC, STING1, TALDO1, TIGAR, TKT, TP53, TPI1, TRIM63, UCHL1, UCP2, VCP, ZBTB20, ZBTB7A

Set: GOBP_PYRIDINE_CONTAINING_COMPOUND_METABOLIC_PROCESS
pyridine-containing compound metabolic process
Exact source: GO:0072524
